inducibly
Homo sapiens, Harmonizome dataset GeneRIF Biological Term Annotations

Set type: biological term
Association: gene-biological term associations from literature-supported statements describing functions of genes
Measurement: association by literature curation

Genes (17):
- VPS4A (vacuolar protein sorting 4 homolog A)
- GSK3B (glycogen synthase kinase 3 beta)
- HYAL2 (hyaluronidase 2)
- SH2D1A (SH2 domain containing 1A)
- CD22 (CD22 molecule)
- HSH2D (hematopoietic SH2 domain containing)
- ARHGDIB (Rho GDP dissociation inhibitor beta)
- AGER (advanced glycosylation end-product specific receptor)
- CAMP (cathelicidin antimicrobial peptide)
- RELB (RELB proto-oncogene, NF-kB subunit)
- HOXA5 (homeobox A5)
- INPP5D (inositol polyphosphate-5-phosphatase D)
- VPS4B (vacuolar protein sorting 4 homolog B)
- CASP2 (caspase 2)
- CASP8 (caspase 8)
- STAT5A (signal transducer and activator of transcription 5A)
- MYC (MYC proto-oncogene, bHLH transcription factor)
